ER-dependent peroxisome localization
Gallus gallus, Gene Ontology annotations

A process in which a protein is transported to, or maintained at, a location in a peroxisome via the endoplasmic reticulum.

Identifier: GO:0106101
Parent terms: is a protein localization to peroxisome
Aspect: biological process
Evidence codes: IEA electronic annotation

Genes annotated directly (1):
- PEX16 (peroxisomal biogenesis factor 16): involved in, IEA
